Microcytic anemia with liver iron overload
Homo sapiens, Orphanet rare diseases and associated genes

A rare constitutional anemia with liver iron overload characterized by severe hypochromic microcytic anemia present at birth and hepatic iron overload due to a defect in iron transport to erythroid cells. Patients are present with erythroid hyperplasia with signs of abnormal erythroid maturation, consistently high serum iron levels and serum transferrin receptors.

Identifier: ORPHA:83642
Parent terms: is a Disorder of iron metabolism and transport; is a Constitutional anemia due to iron metabolism disorder

Associated genes (1):
- SLC11A2 (solute carrier family 11 member 2): disease-causing germline mutation(s), PMID:16160008 PMID:16439678
